Jugular_vein
Homo sapiens, Enrichr library Jensen TISSUES

Set type: genes or proteins expressed in a tissue or cell type
Resource: http://tissues.jensenlab.org/

Genes (17):
KNG1, PTH, SERPINC1, INS, GCG, PRL, F2, OXT, CCKAR, MLX, EDN1, SERPINF2, HTR7, PLAT, ALB, PGF, CCK
